Organism: Macaca mulatta
Source: Gene Ontology annotations
Aspect: molecular function
Evidence codes: IBA biological aspect of ancestor; IEA electronic annotation

Genes annotated directly (5):
- IL36R: enables, IEA
- IL1R2: enables, IBA; IEA
- IL33R: enables, IEA
- IL1R1: enables, IBA; IEA
- IL1RAP: enables, IEA; IBA

Further genes annotated to more specific terms (1):
IL1RAPL2

GO term: interleukin-1 receptor activity
Combining with interleukin-1 to initiate a change in cell activity. Interleukin-1 is produced mainly by activated macrophages and is involved in the inflammatory response.
Identifier: GO:0004908
Synonyms: IL-1 receptor activity; IL-1R
Parent terms: is a cytokine receptor activity
Child terms with annotated genes: interleukin-1, type I, activating receptor activity (1); interleukin-1, type II, blocking receptor activity (2)
